GO0005638 lamin filament
Homo sapiens, miEAA, miRWalk GO mature

microRNAs (30):
hsa-miR-18a-3p, hsa-miR-92a-3p, hsa-miR-615-3p, hsa-miR-128-3p, hsa-miR-1-3p, hsa-let-7a-5p, hsa-miR-192-5p, hsa-miR-30a-5p, hsa-miR-484, hsa-miR-193b-3p, hsa-miR-122-5p, hsa-miR-16-5p, hsa-miR-373-3p, hsa-miR-423-5p, hsa-miR-24-3p, hsa-miR-423-3p, hsa-miR-320a-3p, hsa-miR-935, hsa-miR-296-3p, hsa-miR-27a-3p, hsa-miR-101-3p, hsa-let-7e-5p, hsa-miR-215-5p, hsa-miR-9-5p, hsa-miR-26b-5p,
hsa-miR-98-5p, hsa-miR-18a-5p, hsa-miR-340-5p, hsa-miR-877-3p, hsa-miR-124-3p
